Organism: Caenorhabditis elegans
Source: Alliance of Genome Resources disease annotations
Evidence codes: IEA electronic annotation

Associated genes (1):
- inso-1 (BTB domain-containing protein): implicated via orthology, IEA based on inc (Dme)

Further genes annotated to more specific terms (2):
- kcnl-2 (Calmodulin-binding domain-containing protein)
- sgca-1 (CADG domain-containing protein;Dystroglycan-type cadherin-like domain-containing protein)

Disease: myoclonic dystonia
A dystonia that is characterized by myoclonic jerks affecting mostly proximal muscles and dystonia, usually torticollis or writer's cramp, that typically responds to alcohol and has onset in the first or second decade of life.
Identifier: DOID:0090033
Synonyms: alcohol-responsive dystonia; hereditary essential myoclonus; myoclonus-dystonia; myoclonus-dystonia syndrome
Parent terms: is a dystonia
Child terms with annotated genes: myoclonic dystonia 34 (1); myoclonic dystonia 11 (1); myoclonic dystonia 26 (1)
